# axon hillock (GO:0043203)

Organism: Mus musculus
Source: miEAA, GO Annotations indirect mature

microRNAs (16):
mmu-miR-7b-5p, mmu-miR-26a-5p, mmu-miR-362-5p, mmu-miR-204-5p, mmu-miR-3100-3p, mmu-miR-136-5p, mmu-miR-539-5p, mmu-miR-200b-3p, mmu-miR-429-3p, mmu-miR-758-3p, mmu-miR-369-3p, mmu-miR-374b-5p, mmu-miR-200c-3p, mmu-miR-211-5p, mmu-miR-1912-3p, mmu-miR-17-5p
